# Fibroblast, Bone marrow

Organism: Mus musculus
Source: CellMarker 2.0
Tissue: Bone marrow
Condition: normal

Marker genes (5):
- Fap (fibroblast activation protein): experiment (PMID 34893625)
- Fbn1 (fibrillin 1): experiment (PMID 31921559)
- Snai1 (snail family zinc finger 1): reported as Snail1; experiment (PMID 31921559)
- Col6a2 (collagen, type VI, alpha 2): experiment (PMID 31921559)
- Prrx1 (paired related homeobox 1): experiment (PMID 31921559)

Cell Ontology: CL:0000057
Papers: Chemical Cocktail Induces Hematopoietic Reprogramming and Expands Hematopoietic Stem/Progenitor Cells. Advanced science (Weinheim, Baden-Wurttemberg, Germany) 2020 (PMID 31921559) | Type-I collagen produced by distinct fibroblast lineages reveals specific function during embryogenesis and Osteogenesis Imperfecta. Nature communications 2021 (PMID 34893625)
